# enitociclib

Organism: Homo sapiens
Source: Probes & Drugs

Targets (6):
- CCNE1 (cyclin E1): cellular pActivity 5.54
- CCNK (cyclin K): biochemical pActivity 6.37
- CCNT1 (cyclin T1): biochemical pActivity 8.4
- CDK12 (cyclin dependent kinase 12): biochemical pActivity 6.37
- CDK2 (cyclin dependent kinase 2): cellular pActivity 5.54
- CDK9 (cyclin dependent kinase 9): inhibitor; biochemical pActivity 8.52
